GO term: cellular response to growth factor stimulus
Species: Homo sapiens
Database: Gene Ontology annotations
Description: Any process that results in a change in state or activity of a cell (in terms of movement, secretion, enzyme production, gene expression, etc.) as a result of a growth factor stimulus.
Identifier: GO:0071363
Parent terms: is a response to growth factor; is a cellular response to endogenous stimulus
Child terms with annotated genes: cellular response to hepatocyte growth factor stimulus (11); cellular response to vascular endothelial growth factor stimulus (48); cellular response to platelet-derived growth factor stimulus (25); neurotrophin signaling pathway (22); cellular response to fibroblast growth factor stimulus (72); cellular response to epidermal growth factor stimulus (45); cellular response to transforming growth factor beta stimulus (131); cellular response to BMP stimulus (74); cellular response to nerve growth factor stimulus (47); cellular response to glial cell derived neurotrophic factor (2)
Aspect: biological process
Further genes annotated only to more specific terms: 364
Evidence codes: IBA biological aspect of ancestor; IDA direct assay; IEA electronic annotation; IGI genetic interaction; IMP mutant phenotype; ISS sequence or structural similarity

Genes annotated directly (22):
- MAPK7 (mitogen-activated protein kinase 7): involved in, IGI with UniProtKB:Q62862 PMID:20551324
- CTNNB1 (catenin beta 1): involved in, IMP PMID:16858403
- RPS6KB1 (ribosomal protein S6 kinase B1): involved in, IDA PMID:17936702
- STAT5B (signal transducer and activator of transcription 5B): involved in, ISS; IEA
- NOS1 (nitric oxide synthase 1): involved in, ISS; IEA
- TWF2 (twinfilin actin binding protein 2): involved in, IMP PMID:17910947
- ERBB2 (erb-b2 receptor tyrosine kinase 2): involved in, IDA PMID:20010870
- LRP2 (LDL receptor related protein 2): involved in, ISS (occurs in choroid plexus epithelial cell)
- HTRA2 (HtrA serine peptidase 2): involved in, IMP PMID:20125124
- CIB1 (calcium and integrin binding 1): involved in, ISS; IBA
- SLC4A7 (solute carrier family 4 member 7): involved in, IDA PMID:35772404
- EMD (emerin): involved in, IMP PMID:16858403
- SHC1 (SHC adaptor protein 1): involved in, IDA PMID:20010870
- IBSP (integrin binding sialoprotein): involved in, ISS
- PLK5 (polo like kinase 5 (inactive)): involved in, IDA PMID:21245385
- RACK1 (receptor for activated C kinase 1): involved in, IDA PMID:20010870
- URI1 (URI1 prefoldin like chaperone): involved in, IDA PMID:17936702
- PDGFB (platelet derived growth factor subunit B): involved in, IDA PMID:21245381
- MAP2K5 (mitogen-activated protein kinase kinase 5): involved in, IEA; ISS PMID:20551324
- BMPR1B (bone morphogenetic protein receptor type 1B): involved in, IBA; IEA
- KLF4 (KLF transcription factor 4): involved in, IDA (has input VEGFA) PMID:20551324
- CPNE3 (copine 3): involved in, IDA PMID:20010870

Genes annotated directly: involved in, IEA (29):
ANGPT2 BGLAP CAT CREB1 CRKL DUSP22 EHD4 FEZ1 FST FYN GRIA1 LRP8 MAP1B MDM2 OPRD1 PRMT5 RIPK1 SMAD1 SMAD3 SMAD4 SMAD5 SMAD6 SMAD7 SMAD9 SRD5A1
TGFB2 TGFB3 TGIF1 THBS1

Genes annotated directly: involved in, IBA (12):
BMPR1A ACVR2B TGFBR1 ACVR2A ACVRL1 AMHR2 ACVR1 BMPR2 ACVR1B SPHK1 ACVR1C TGFBR2
